# Urogenital Abnormalities

Organism: Rattus norvegicus
Source: Rat Genome Database disease ontology annotations
Further genes annotated only to more specific terms: 526
Evidence codes: ISO sequence orthology

Congenital structural abnormalities of the UROGENITAL SYSTEM in either the male or the female.

Genes annotated directly (9):
- Agtr2 (angiotensin II receptor, type 2): ISO PMID:15470205; ISO PMID:16133060
- Fgd1 (FYVE, RhoGEF and PH domain containing 1): ISO from CTD PMID:10930571
- Hoxa11 (homeobox A11): ISO from ClinVar PMID:32666543; ISO from CTD PMID:35253374
- Hoxa13 (homeo box A13): ISO PMID:9020844
- Irf6 (interferon regulatory factor 6): ISO PMID:12219090
- Samd9 (sterile alpha motif domain containing 9): ISO from CTD PMID:27182967
- Tbc1d31 (TBC1 domain family, member 31): ISO from ClinVar PMID:37468454
- Tgfb2 (transforming growth factor, beta 2): ISO from CTD PMID:9217007
- Wnt4 (Wnt family member 4): ISO PMID:15317892

Identifier: DOID:9001611
Synonyms: Genitourinary Abnormalities; Genitourinary Abnormality; genitourinary tract anomalies; INHERITED GENITOURINARY TRACT ANOMALIES; urogenital abnormality
Parent terms: is a Congenital Abnormalities; is a Urogenital Diseases
Child terms with annotated genes: Antley-Bixler syndrome with disordered steroidogenesis (2); IMAGe syndrome (1); popliteal pterygium syndrome (3); Robinow syndrome (10); hand-foot-genital syndrome (1); FICUS syndrome (1); Fraser syndrome (18); syndromic microphthalmia 6 (1); syndactyly-telecanthus-anogenital and renal malformations syndrome (1); corpus callosum agenesis-abnormal genitalia syndrome (2); X-linked lissencephaly 2 (1); hypospadias (81); Alport syndrome (16); renal agenesis (29); blepharophimosis, ptosis, and epicanthus inversus syndrome (1); disorder of sexual development (339); IMAGEI Syndrome (1); Epispadias (27); Fused Kidney (23); Short Stature and Microcephaly with Genital Anomalies (1); Genitopatellar Syndrome (1); Structural Heart Defects and Renal Anomalies Syndrome (1); Multicystic Dysplastic Kidney (26); GENITOURINARY AND/OR BRAIN MALFORMATION SYNDROME (1); Beaulieu-Boycott-Innes Syndrome (1); B-Cell Immunodeficiency, Distal Limb Anomalies, and Urogenital Malformations (2); Cardiac-Urogenital Syndrome (1); Pyelectasis (20); Urinary Tract Abnormalities (1)
